Organism: Homo sapiens
Source: Harmonizome dataset HMDB Metabolites of Enzymes
Set type: metabolite
Association: protein-metabolite associations by manual literature curation
Measurement: association by literature curation

Genes (25):
- CYP19A1 (cytochrome P450 family 19 subfamily A member 1)
- CYP1A1 (cytochrome P450 family 1 subfamily A member 1)
- CYP1A2 (cytochrome P450 family 1 subfamily A member 2)
- CYP1B1 (cytochrome P450 family 1 subfamily B member 1)
- CYP2A13 (cytochrome P450 family 2 subfamily A member 13)
- CYP2A6 (cytochrome P450 family 2 subfamily A member 6)
- CYP2A7 (cytochrome P450 family 2 subfamily A member 7)
- CYP2B6 (cytochrome P450 family 2 subfamily B member 6)
- CYP2C18 (cytochrome P450 family 2 subfamily C member 18)
- CYP2C19 (cytochrome P450 family 2 subfamily C member 19)
- CYP2C8 (cytochrome P450 family 2 subfamily C member 8)
- CYP2C9 (cytochrome P450 family 2 subfamily C member 9)
- CYP2D6 (cytochrome P450 family 2 subfamily D member 6 (gene/pseudogene))
- CYP2E1 (cytochrome P450 family 2 subfamily E member 1)
- CYP2F1 (cytochrome P450 family 2 subfamily F member 1)
- CYP2J2 (cytochrome P450 family 2 subfamily J member 2)
- CYP2S1 (cytochrome P450 family 2 subfamily S member 1)
- CYP3A4 (cytochrome P450 family 3 subfamily A member 4)
- CYP3A43 (cytochrome P450 family 3 subfamily A member 43)
- CYP3A5 (cytochrome P450 family 3 subfamily A member 5)
- CYP3A7 (cytochrome P450 family 3 subfamily A member 7)
- CYP4B1 (cytochrome P450 family 4 subfamily B member 1)
- CYP4X1 (cytochrome P450 family 4 subfamily X member 1)
- CYP4Z1 (cytochrome P450 family 4 subfamily Z member 1)
- EPHX2 (epoxide hydrolase 2)

Set: 8,9-Epoxyeicosatrienoic acid
Link: http://www.hmdb.ca/metabolites/HMDB02232
